# ZNF334 (zinc finger protein 334)

Organism: Homo sapiens
Source: ChEA3 tissue library, circulatory
Content: genes co-expressed with the factor in samples of this tissue

Co-expressed genes (300):
PRKG1, ANTXR1, DENND2B, YAP1, DTWD1, CATSPERT, CALD1, CYBRD1, THNSL2, NHS, TCTN1, PDE5A, GSTM2, IRAG1, PDGFRA, TEAD1, CCDC8, PRRX1, COL1A2, GPR135, BMPR1A, PKD2, DIPK1A, EPS8, NIPAL2,
IGIP, ARHGEF25, B4GALT4, PPP3CB, GRAMD2B, LGALS3BP, ADAMTSL4, RECK, SLC16A2, ARHGAP42, ZHX3, PTPRQ, SARM1, PRCD, NFASC, ZNF558, MAP9, EHBP1, BEND6, MFGE8, VGLL3, HSPA12A, CCDC80, APPL2, DDR2,
SSPN, MAML2, CLMP, SPEG, BAG2, TMEM47, TTC3P1, VASN, OSMR, COL3A1, MRAS, SLC4A4, EPB41L2, ADAMTS2, CFB, FRS2, NR3C1, SNAI2, SYNE1, RMDN1, NT5C2, COL6A3, LMO7, PLAGL1, SNX30,
LHFPL6, CXCL12, MYLK, IL1R1, IRS1, ZNF25, LMOD1, LMO4, HYDIN2, ZNF433, ZNF577, FZD7, STAMBPL1, TSHZ3, HYDIN, LPAR1, ECM2, MDFIC, CFAP44, FAM8A1, ALDH1L2, UST, RHBDD1, RNLS, THBS2,
ZFP28, MEIS3, SLCO3A1, FGF1, PCBP3, ECHDC2, MXRA8, SDC2, HDHD2, BBS9, MBOAT2, IFT80, CPED1, ZNF528, MR1, PKDCC, C1QTNF1, COL6A2, COL1A1, BIVM, ANKRD13A, ALDH3B1, UMAD1, SLIT3, CLIP4,
TRANK1, ZNF883, GLIS3, MAP6, PRKD1, PTGIS, PCYOX1, HEG1, SH2D4A, PRKCA, FKTN, HACD4, ARNT, ARHGEF40, COL6A1, TMEM130, DCAF6, PAQR5, HEPH, C1S, PAM, SCFD1, C3, TRAK2, ECM1,
INHA, ZNF605, FAM231D, TTLL7, RANBP3L, ABCA8, AOPEP, C1orf198, C1R, PCOLCE, VCAN, ADD3, TPD52L1, STXBP6, WDR41, FBN1, RNF112, EBF3, INMT-MINDY4, TEAD3, RBPMS, FSTL1, ZKSCAN7, VSTM4, STRADB,
HDDC2, MACROH2A2, ZNF559-ZNF177, EDNRA, SLC22A23, RNASEL, FBXO25, CUX1, TUSC3, PTCD2, GOLGA8N, ITGBL1, MON2, TPTEP1, RAB23, KANK2, LNPK, UGP2, CDK14, CLDN12, ACOX2, MRGPRF, RP11-495P10.10, LGR4, SERPING1,
ZKSCAN8P1, RASAL2, NPTN, VSIR, KDM4C, ITGA1, TRIQK, LIMA1, RAD50, PID1, TRABD2B, TLN2, ARNT2, PREPL, ABAT, SH3YL1, SPRED2, CDC14B, LOXL1, VLDLR, ZNF470, SMIM14, SOCS5, SGCE, RUNX1,
MYO1B, SERPINF1, LARP6, UGGT2, ZNF441, MDGA1, PCDHGC3, CYP4V2, POM121L9P, EFS, COPZ2, MAPK10, MXRA7, GABRE, PDGFRB, CTBS, L3HYPDH, DPY19L3, PCSK7, PRICKLE2, PRR16, FHL1, AKR1C1, TCF21, METTL24,
TRPA1, CTC-493P15.2, SYNPO2, PEAK1, AKT2, AEBP1, TMEM131, BICC1, LANCL1, TIMP3, TSKS, JAKMIP3, ETFDH, SEC16B, FNDC5, PXK, ARHGAP6, EDIL3, FAM168A, ATP10A, VWA8, SCML2P2, COL16A1, ZNF655, GATA4,
DYNC2LI1, CYGB, VPS13B, URI1, C14orf132, AZI2, SLC13A3, LAMA2, AP3S2, CEBPD, TSEN15, OLFML3, KREMEN1, PURA, PPP1R3C, FBXO9, CLHC1, FBLN5, PCDHGB2, SPIN3, PTPN21, ASPH, SCRN3, DEPTOR, LURAP1L
